positive regulation of tyrosine phosphorylation of STAT protein (GO:0042531)
Rattus norvegicus, miEAA, GO Annotations indirect mature

microRNAs (11):
rno-miR-1-3p rno-miR-150-5p rno-miR-17-5p rno-miR-193b-3p rno-miR-203a-3p rno-miR-206-3p rno-miR-29a-3p rno-miR-29b-3p rno-miR-31a-5p rno-miR-320-3p rno-miR-34a-3p
